Transcription factor: PRDM15 (PR/SET domain 15)
Species: Homo sapiens
Database: ChEA3 tissue library, lung
Content: genes co-expressed with the factor in samples of this tissue

Co-expressed genes (300):
MTO1, LRCH3, SPC25, MMS22L, CTD-2554C21.2, MAB21L3, ZNF445, FGF13, C2CD3, SCART1, ATP9B, ZNF549, L2HGDH, ZNF519, MTRFR, ZBTB8B, RGMA, METTL21A, RP11-308D16.2, RBM28, RP11-749H20.3, CFAP54, RPS6KL1, GOLGA8R, CEP43,
FAM228B, KIAA1328, CYSLTR1, DPY19L2P2, PDE12, FSIP2, PCDHA4, HINFP, ASTN2, CCDC122, RP11-15J10.8, PGM5P2, TMEM212, EFCAB6, TBC1D32, KPNA5, MIPOL1, FAM221A, BBS5, XRCC2, ASB3, RPS6KA5, OPHN1, INTU, ZNF793,
ADAMTSL3, SRD5A1, TBC1D8B, CCDC125, LCLAT1, MGAT4C, RILPL1, SULT1B1, ZSCAN30, OLA1P3, ZNF667, UNC80, SKINT1L, PACRGL, RP11-192H23.4, TTC7B, TMEM182, FRK, ORC4, C4orf36, CRYBB2P1, FAM241A, NOPCHAP1, WTIP, GTF2IP13,
ACSM2B, ACOT11, ZNF7, GADL1, RNFT2, KCNB1, ALG11, HTN1, MED9, ZNF471, PUS7L, ZC3H11D, AL023806.1, NEDD4, REXO1L1P, ZNF37BP, PARP15, MAPKAPK5, WDPCP, IGFL4, GABPB2, ZNF169, ERVW-1, EYS, CA5A,
ODF2L, NFX1, RASEF, MYLK3, MCF2L2, KIR3DX1, ZNF670-ZNF695, SPINK9, CYB5R5, ZNF562, ZNF788P, RP11-536C10.3, UGGT2, SLC35E3, SHPRH, C15orf40, ADCY2, RDH16, HELB, BLOC1S6, SZT2, GSG1, C4BPB, HERC2P5, DDHD1,
DUX4L26, HERC2P8, CFAP69, SHC4, ZFP14, RP11-10O17.1, POTEC, GPR137C, AL354822.1, CCDC144BP, LDHAL6CP, CECR7, TMEM45A, OPRD1, FRRS1L, CNKSR3, CES3, RPAP2, CYP46A1, RP1-76C18.1, ZNF506, CLN5, LRRTM4, CATSPER2, MYORG,
CT476828.21, CT476828.5, AC008565.1, UGT8, B4GALNT2, GLIPR1L2, CYB5R4, CSPG4P12, SLC38A9, UTS2B, POU6F2, AGO3, EFCAB3, METTL2B, RP11-74M13.4, FTO, LYRM7, LCN15, ATXN3, RP11-47I22.4, COL28A1, FOXD4L5, ADAM32, SLCO1A2, C12orf60,
ZKSCAN3, ABCC9, RP11-153M7.3, CT476828.20, AC009299.4, EPPIN, ZNF493, ACSF3, FBXO15, CDH8, ACSM2A, KATNAL2, CCDC144A, DUX4L19, RAD51D, CCDC169, ATP10B, OR4A14P, FAM227A, STK33, AC008072.1, RP11-307A17.2, PPIP5K2, USP33, KLHL33,
NXNL2, ATCAY, NOS2P3, INO80C, AC156455.2, MORC4, CFAP92, XKR9, LINC02898, SHISA9, FERRY3, TBC1D29P, SERPINA10, SLC28A2, GNRHR2, CCDC150, TTC34, DNAJC10, HTRA4, GK5, APOL4, RP11-9J18.1, FAM120C, TBCK, ZNF785,
STK3, LRTM3, RP11-526A4.1, GYG2P1, GRIN2B, AP002962.1, TECRL, CMSS1, ZNF556, SCD5, FAM47E, RP11-402K9.1, AC073333.1, CYP3A5, HSD17B2, CHP2, ZNF850, MAGI2, SLC22A25, SPTLC3, LINC00680, CCDC30, GPALPP1, CAPS2, ZNF480,
ORC6, EHMT1, HTN3, XKR4, PATE4, ASPA, ZDHHC15, BDH1, TYRO3, OPRM1, DNM1P51, ZNF780A, TCEANC2, TCAF2, PEX26, TTL, ANKRD20A8P, ZNF124, REDIC1, CFAP97D1, MS4A4E, USP49, SFXN2, ZNF713, TEX9,
CCDC171, RP11-726G1.1, TRIM73, TCTN1, DYNAP, TOGARAM2, SLC60A2, PGBD2, RP1L1, NIBAN3, MROH7, RNF115, SPP2, ANKRD20A3P, ANKLE1, ARL10, SNIP1, ZNF383, AKR1B15, REV3L, ANKRD36BP2, KIF6, CCDC90B, SFT2D2, ZNF8
